Relations of Homo sapiens BATF3 in MSigDB transcription factor motif sets, through Pathway Commons

BATF3 has its expression controlled by ARNT; CBFA2T2; CBFA2T3; MAX; MYC; MYCN; PAX2; RUNX1; SP1; STAT5A.